Gene list: translational elongation (GO:0006414)
Species: Drosophila melanogaster
Database: FlyEnrichr library GO Biological Process 2018
Set type: genes annotated to a Gene Ontology biological process

Genes (19):
CG2017 CG33158 CG4849 Clbn Dgp-1 eEF1alpha1 eEF1alpha2 eEF1beta eEF1delta eEF1gamma eEF2 eEFSec GAPsec Ltn1 mEFG1 mEFTs mEFTu1 mEFTu2 Rack1
